GO term: endonucleolytic cleavage in ITS1 to separate SSU-rRNA from 5.8S rRNA and LSU-rRNA from tricistronic rRNA transcript (SSU-rRNA, 5.8S rRNA, LSU-rRNA)
Species: Mus musculus
Database: Gene Ontology annotations
Description: Endonucleolytic cleavage between the SSU-rRNA and the 5.8S rRNA of an rRNA molecule originally produced as a tricistronic rRNA transcript that contained the Small SubUnit (SSU) rRNA, the 5.8S rRNA, and the Large SubUnit (LSU) rRNA, in that order, from 5' to 3' along the primary transcript.
Identifier: GO:0000447
Parent terms: is a endonucleolytic cleavage of tricistronic rRNA transcript (SSU-rRNA, 5.8S rRNA, LSU-rRNA); part of maturation of SSU-rRNA from tricistronic rRNA transcript (SSU-rRNA, 5.8S rRNA, LSU-rRNA); part of maturation of 5.8S rRNA from tricistronic rRNA transcript (SSU-rRNA, 5.8S rRNA, LSU-rRNA)
Aspect: biological process
Evidence codes: IBA biological aspect of ancestor; IMP mutant phenotype

Genes annotated directly (2):
- Fcf1 (FCF1 rRNA processing protein): acts upstream of or within, IMP PMID:25190460 | involved in, IBA
- Rcl1 (RNA terminal phosphate cyclase-like 1): acts upstream of or within, IMP PMID:25190460 | involved in, IBA

Genes annotated directly: involved in, IBA (7):
Rpp40, Rrs1, Abt1, Nop9, Rrp9, Rps21, Kri1
